# PMC6308911-mmc1.xlsx-ENCODE IR IGH NGH-Unnamed 11 INSR

Organism: Homo sapiens
Source: Enrichr library Rummagene kinases
Set type: gene sets mined from supplementary tables of open-access papers
Resource: https://rummagene.com/

Genes (80):
- ACAN (aggrecan)
- ACTG2 (actin gamma 2, smooth muscle)
- ACVR2A (activin A receptor type 2A)
- ADAM33 (ADAM metallopeptidase domain 33)
- ANO4 (anoctamin 4)
- AR (androgen receptor)
- ASGR1 (asialoglycoprotein receptor 1)
- BMI1 (BMI1 proto-oncogene, polycomb ring finger)
- CD1D (CD1d molecule)
- CD38 (CD38 molecule)
- COL12A1 (collagen type XII alpha 1 chain)
- COMMD3-BMI1 (COMMD3-BMI1 readthrough)
- DUSP1 (dual specificity phosphatase 1)
- DUSP2 (dual specificity phosphatase 2)
- DYNC1I1 (dynein cytoplasmic 1 intermediate chain 1)
- EFS (embryonal Fyn-associated substrate)
- EPHX2 (epoxide hydrolase 2)
- ETS2 (ETS proto-oncogene 2, transcription factor)
- F3 (coagulation factor III, tissue factor)
- FAM111A (FAM111 trypsin like peptidase A)
- FAM171A2 (family with sequence similarity 171 member A2)
- GLIS1 (GLIS family zinc finger 1)
- GLYCTK (glycerate kinase)
- GRB14 (growth factor receptor bound protein 14)
- HAPLN1 (hyaluronan and proteoglycan link protein 1)
- HIGD1A (HIG1 hypoxia inducible domain family member 1A)
- HOPX (HOP homeobox)
- HSPB6 (heat shock protein family B (small) member 6)
- HSPB7 (heat shock protein family B (small) member 7)
- HTRA4 (HtrA serine peptidase 4)
- IER3IP1 (immediate early response 3 interacting protein 1)
- IGF1 (insulin like growth factor 1)
- IGF2BP3 (insulin like growth factor 2 mRNA binding protein 3)
- ISM1 (isthmin 1)
- ITGA3 (integrin subunit alpha 3)
- KAZALD1 (Kazal type serine peptidase inhibitor domain 1)
- KCNAB1 (potassium voltage-gated channel subfamily A regulatory beta subunit 1)
- LARP6 (La ribonucleoprotein 6, translational regulator)
- LIN7A (lin-7 cell polarity scaffold A)
- LRRC4C (leucine rich repeat containing 4C)
- MALT1 (MALT1 paracaspase)
- MTUS1 (microtubule associated scaffold protein 1)
- MX1 (MX dynamin like GTPase 1)
- MX2 (MX dynamin like GTPase 2)
- NCKAP5 (NCK associated protein 5)
- NTN4 (netrin 4)
- OLFML1 (olfactomedin like 1)
- PABPN1 (poly(A) binding protein nuclear 1)
- PCMTD2 (protein-L-isoaspartate (D-aspartate) O-methyltransferase domain containing 2)
- PLXDC2 (plexin domain containing 2)
- RARRES2 (retinoic acid receptor responder 2)
- RASL11A (RAS like family 11 member A)
- RNPEP (arginyl aminopeptidase)
- RPA2 (replication protein A2)
- RUNX1T1 (RUNX1 partner transcriptional co-repressor 1)
- SCN9A (sodium voltage-gated channel alpha subunit 9)
- SCRN2 (secernin 2)
- SCUBE3 (signal peptide, CUB domain and EGF like domain containing 3)
- SDK1 (sidekick cell adhesion molecule 1)
- SEMA3D (semaphorin 3D)
- SERPINB9 (serpin family B member 9)
- SFRP2 (secreted frizzled related protein 2)
- SFRP4 (secreted frizzled related protein 4)
- SLC16A12 (solute carrier family 16 member 12)
- SLC7A2 (solute carrier family 7 member 2)
- STMN2 (stathmin 2)
- STON2 (stonin 2)
- TAFA2 (TAFA chemokine like family member 2)
- TBC1D1 (TBC1 domain family member 1)
- TCF21 (transcription factor 21)
- TERF1 (telomeric repeat binding factor 1)
- TMEM165 (transmembrane protein 165)
- TMEM243 (transmembrane protein 243)
- TPM2 (tropomyosin 2)
- TRIL (TLR4 interactor with leucine rich repeats)
- TRIOBP (TRIO and F-actin binding protein)
- TSPO (translocator protein)
- WDR41 (WD repeat domain 41)
- XRCC1 (X-ray repair cross complementing 1)
- ZNF704 (zinc finger protein 704)

Study: PMC6308911
